# Decreased Circulating Magnesium Level (MP:0010093)

Organism: Mus musculus
Source: Enrichr library KOMP2 Mouse Phenotypes 2022
Set type: genes associated with a phenotype
Resource: https://www.mousephenotype.org/

Genes (13):
- Farp2 (FERM, RhoGEF and pleckstrin domain protein 2)
- Serinc3 (serine incorporator 3)
- Selenok (selenoprotein K)
- Slc25a21 (solute carrier family 25 (mitochondrial oxodicarboxylate carrier), member 21)
- Cdk14 (cyclin dependent kinase 14)
- Cldn16 (claudin 16)
- Ampd3 (adenosine monophosphate deaminase 3)
- Zmynd8 (zinc finger, MYND-type containing 8)
- Dclk1 (doublecortin-like kinase 1)
- Ppp3ca (protein phosphatase 3, catalytic subunit, alpha isoform)
- Jarid2 (jumonji and AT-rich interaction domain containing 2)
- Gmds (GDP-mannose 4, 6-dehydratase)
- Abhd16a (abhydrolase domain containing 16A)
